Organism: Bos taurus
Source: Gene Ontology annotations
Aspect: biological process
Evidence codes: IBA biological aspect of ancestor; IEA electronic annotation

Genes annotated directly (1):
- PLCL2 (phospholipase C like 2): involved in, IEA; IBA

Genes annotated directly: involved in, IEA (5):
BAIAP3, CLN3, CNTNAP4, NPAS4, SLC38A1

Further genes annotated to more specific terms (6):
- NPS (neuropeptide S)
- NALCN (sodium leak channel, non-selective)
- KIF5B (kinesin family member 5B)
- CRHR1 (corticotropin releasing hormone receptor 1)
- NLGN2 (neuroligin 2)
- ZDHHC12 (zinc finger DHHC-type palmitoyltransferase 12)

GO term: regulation of synaptic transmission, GABAergic
Any process that modulates the frequency, rate or extent of GABAergic synaptic transmission, the process of communication from a neuron to another neuron across a synapse using the neurotransmitter gamma-aminobutyric acid (GABA).
Identifier: GO:0032228
Parent terms: is a modulation of chemical synaptic transmission
Regulates: regulates synaptic transmission, GABAergic
Child terms with annotated genes: positive regulation of synaptic transmission, GABAergic (6)
